GO term: mitochondrial RNA processing
Species: Saccharomyces cerevisiae S288C
Database: Gene Ontology annotations
Description: The conversion of a primary RNA molecule transcribed from a mitochondrial genome into one or more mature RNA molecules; occurs in the mitochondrion.
Identifier: GO:0000963
Parent terms: is a RNA processing; is a mitochondrial gene expression; part of mitochondrial RNA metabolic process
Child terms with annotated genes: mitochondrial RNA 5'-end processing (6); mitochondrial RNA 3'-end processing (2); mitochondrial mRNA processing (7); mitochondrial tRNA processing (12)
Aspect: biological process
Evidence codes: IMP mutant phenotype

Genes annotated directly (3):
- MRS1 (Mrs1p): involved in, IMP PMID:2443348
- MSS116 (ATP-dependent RNA helicase): involved in, IMP PMID:15618406
- CCM1 (Ccm1p): involved in, IMP PMID:19562342

Further genes annotated to more specific terms (21):
BI3, BI4, CBP2, GEP5, MNE1, MSS1, MSS18, MTO1, NFS1, PET127, PET130, PET54, QRI7, RMD9, RPM2, RRG1, RRG8, SLM3, SUV3, TRM5, TRZ1
